Elsevier Pathway Collection
Organism: Homo sapiens
Source: Enrichr
Each entry lists genes taking part in a curated pathway.

## Genes with Mutations Associated with Familial and Sporadic Hemiplegic Migraine
Genes: PRRT2, CACNA1A, SLC1A3, ATP1A2, SCN1A, SLC4A4

## Genes with Mutations Associated with Frontotemporal Dementia
Genes: C9orf72, VCP, GRN, MAPT, CHMP2B, TMEM106B

## Genes with Mutations Associated with Glomerulonephritis
Genes: CFHR1, CFI, CFH, CFHR5, CFB, C3

## Genes with Mutations Associated with Gout
Genes: PRPS1, HPRT1, UMOD, SLC17A3, ABCG2, SLC2A9, SLC22A12

## Genes with Mutations Associated with Hyper IgM Syndrome
Genes: AICDA, CD40, UNG, IKBKG, CD40LG

## Genes with Mutations Associated with Osteoporosis
Genes: COL1A2, COL1A1, CALCR, VDR, ESR1

## Genes with Mutations Associated with Ovarian Cancer
Genes: PTEN, BRCA1, ARID1A, BRCA2, BRAF, KRAS, TP53

## Genes with Mutations Associated with Pregnancy Related Coagulation Disorders
Genes: PROC, SERPINC1, F13A1, PROS1, MTHFR, F2, F5

## Genes with Mutations Associated with Sleep Disorder
Genes: PER3, PER2, GABRB3, AANAT, MAPT, CSNK1D, BHLHE41, CLOCK

## Genes with Mutations Associated with Urea Cycle Disorders
Genes: ASS1, ARG1, CPS1, ASL, SLC25A13, OTC

## Genes with Mutations Associated with Urolithiasis
Genes: VDR, CASR, TRPV5, TRPV6, SLC34A1, NHERF1

## Genes with Mutations Associated with Vascular Dementia
Genes: ACE, GSTO1, MTHFR, APOE, VEGFA

## Glutamate Role in Parkinson's Disease
Genes: NFKBIA, BAD, PDPK1, AKT1, BAX, NOS1, CYCS

## GNRH Neurons Development and Migration Impairment in Hypogonadotropic Hypogonadism
Genes: PROKR2, FGF8, FLRT3, ANOS1, FGFR1, HS6ST1, PROK2

## Leptin -> NO Production/Vasodilation
Genes: NOS3, PDPK1, LEP, AKT1, LEPR, NOS1, MYL9, JAK2

## Harlequin Ichthyosis
Genes: ABCA12, CERK, KLK5, CTSD, PPARD

## Hemoglobin Reduction and Leukocyte Adhesion Initiate Vasospasm
Genes: CD163, HP, SELE, VCAM1, ITGAL, ICAM1

## HPRT1 Deficiency in Lesch-Nyhan Syndrome
Genes: GUK1, GDA, TH, DDC, BDNF, GMPS, XDH, HPRT1

## HPV E4 Contribution to Life Cycle of Virus and Cell
Genes: CCNA2, CCNB1, CCNE1, CDK2, CDK1, MAPK1, PRKCA, HPV16-E4

## Hyperosmotic Stress in Diabetic Neuropathy
Genes: AKR1B1, SLC2A3, SORD, ATP1A1, SLC5A3, ATP1B1

## ADRB1 -> Ion Channels
Genes: SCN10A, CACNA1C, GNAS, ADRB1

## Ichthyosis Vulgaris
Genes: KRT1, FLG, CASP14, PADI3, KLK5, CAPN1, KRT10, PADI1

## IL6 Overexpression After Contraction in Skeletal Muscles in Muscular Dystrophies
Genes: ATF2, CREBBP, JUN, IL6, MAPK8, EP300, NFATC1

## Glucocorticoid Resistance
Genes: CXCL8, RELA, CSF2, HDAC2, SIRT6, TNF, SIRT1, NR3C1

## Leydig Cells Dysfunction in Testicular Male Infertility
Genes: CYP17A1, LHCGR, CYP11A1, PRKAR1A, HSD3B2, STAR, HSD17B3, GNAS

## Microtubule Organization Dysregulation (Hypothesis)
Genes: EPM2A, MAPT, MAP4, KIF3A, MAP2, DCTN1, KLC1, SGK1

## MYOC in Cell Adhesion in Glaucoma
Genes: SPON2, CEACAM1, GJA3, ADGRL1, WASL, MYOC, CRYAB, ADGRL3

## Neurons Necrosis Caused by Energy Deficiency
Genes: ATP8A1, PDPK1, PLCG1, CYCS, ATP2B1, SOD2

## Neutrophil Associated Lung Damage in Chronic Obstructive Pulmonary Disease
Genes: CTSB, MMP8, MMP2, ELN, PRTN3, CTSG, MMP9, ELANE

## NO and ADMA Signaling in Raynaud Disease
Genes: RHOA, NOS3, DDAH2, ARG2, DDAH1, PDE5A

## Olanzapine Effect on Insulin Secretion in Diabetes Mellitus
Genes: CHRM3, RASGRF1, GNAQ, PLCB1, ITPR1

## Penile Erection Impairment
Genes: CHRM3, RHOA, NOS3, PTGIR, AKT1, GNAS, NOS1, PDE5A

## Phenylalanine Metabolism Disruption in Phenylketonuria
Genes: QDPR, DDC, MAOB, PAH, SLC6A14

## POMC Activation in Keratinocytes
Genes: POMC, CASP9, CHEK1, MMP2, CHEK2, ATM, ATR, TP53

## Proteins Involved in alpha 1-Antitrypsin Deficiency
Genes: SERPINA1, SELENOS, ELN, TFEB, TNF, ELANE

## Proteins Involved in Angelman Syndrome
Genes: GABRB3, MECP2, SNRPN, SNHG14, HERC2, UBE3A, TP53

## Proteins Involved in Hereditary Hemorrhagic Telangiectasia
Genes: TGFB1, ACVR1, ACVRL1, BMPR2, SMAD4, ENG

## Proteins Involved in Lesch-Nyhan Syndrome
Genes: NTRK2, PPP1R1B, BDNF, HPRT1, PRTFDC1, ASCL1

## Proteins Involved in Neonatal Diabetes Mellitus
Genes: ZFP57, KLF11, KCNJ11, ABCC8, PDX1, INS, GCK, GLIS3

## Proteins Involved in Peutz-Jeghers Syndrome
Genes: STK11, SMAD4, WNT5A, TSC2, TSC1, FHIT, TP53, PTGS2

